# photoreceptor cell differentiation (GO:0046530)

Organism: Mus musculus
Source: miEAA, GO Annotations indirect mature

microRNAs (23):
mmu-miR-10a-5p mmu-miR-10b-5p mmu-miR-1195 mmu-miR-1199-5p mmu-miR-139-5p mmu-miR-1946a mmu-miR-1946b mmu-miR-298-5p mmu-miR-3082-5p mmu-miR-3089-5p mmu-miR-339-5p mmu-miR-363-5p mmu-miR-467f mmu-miR-546 mmu-miR-665-3p mmu-miR-669m-3p mmu-miR-690 mmu-miR-706 mmu-miR-709 mmu-miR-759 mmu-miR-7b-5p mmu-miR-804 mmu-miR-876-5p
